Organism: Mus musculus (genes given as human orthologs)
Source: Harmonizome dataset MPO Gene-Phenotype Associations
Set type: phenotype
Association: gene-phenotype associations from phenotyping studies of knockout mice
Measurement: association by various assays depending on phenotype

Genes (51):
ABCA12, ABHD5, AHR, B4GALT1, BRCA2, CBS, CDSN, CHUK, CTSV, CYP7A1, DKC1, DSC1, DSG3, DSG4, ERCC2, ERCC3, FGFR2, FLG, GRHL3, HR, IGF1R, IL22, IL36RN, IRF6, ITGB2,
ITGB4, JUP, KRT1, KRT10, KRT9, LAMC2, LBR, MTA2, NFKBIA, NFKBIZ, PKP3, PSTPIP2, RELB, SCD, SFN, SGPP1, SHARPIN, SLC27A4, SPINK5, ST14, STAT6, TMEM79, TP63, TTC7A, UROS,
XPA

Set: abnormal epidermis stratum spinosum morphology
any structural anomaly of the layer of polyhedral cells in the epidermis; shrinkage and adhesion of these cells gives a spiny or prickly appearance (Mammalian Phenotype Ontology, MP_0001236)
Link: http://www.informatics.jax.org/searches/Phat.cgi?id=MP:0001236
